GO term: manchette
Species: Bos taurus
Database: Gene Ontology annotations
Description: A tubular array of microtubules that extends from the perinuclear ring surrounding the spermatid nucleus to the flagellar axoneme. The manchette may also contain F-actin filaments.
Identifier: GO:0002177
Parent terms: is a cellular anatomical structure; part of microtubule cytoskeleton
Aspect: cellular component
Evidence codes: IBA biological aspect of ancestor; IEA electronic annotation; ISS sequence or structural similarity

Genes annotated directly (8):
- CCDC42 (coiled-coil domain containing 42): located in, ISS; IEA
- CFAP53 (cilia and flagella associated protein 53): located in, ISS
- DRC9 (dynein regulatory complex subunit 9): located in, IEA; ISS
- IFT20 (intraflagellar transport 20): located in, ISS; IEA
- MEIG1 (meiosis/spermiogenesis associated 1): is active in, IBA
- ODF1 (outer dense fiber of sperm tails 1): is active in, IBA | located in, ISS
- RIMBP3B (RIMS binding protein 3B): colocalizes with, IBA; IEA
- SPMIP6 (sperm microtubule inner protein 6): is active in, IBA | located in, ISS

Genes annotated directly: located in, IEA (7):
- PPP1R42 (protein phosphatase 1 regulatory subunit 42)
- SNAPIN (SNAP associated protein)
- SPAG17 (sperm associated antigen 17)
- LZTFL1 (leucine zipper transcription factor like 1)
- PACRG (parkin coregulated)
- CCDC181 (coiled-coil domain containing 181)
- CFAP221 (cilia and flagella associated protein 221)
